Fatal infantile encephalomyopathy
Homo sapiens, Enrichr library Rare Diseases AutoRIF Gene Lists

Set type: genes associated with a disease
Resource: https://amp.pharm.mssm.edu/geneshot/

Genes (13):
ACAD9, AIFM1, GFER, GFM1, NDUFB8, OPA1, POLG, SCO2, SUCLA2, SUCLG1, TK2, TSFM, TWNK
